Compound: bromocriptine
Species: Homo sapiens
Database: DSigDB
Evidence: ChEMBL activity

Targets (1):
- EHMT2 (euchromatic histone lysine methyltransferase 2): Potency 23778.1 nM; Potency 14125.4 nM
